Cell type: Endocrine cell, Duodenum
Species: Homo sapiens
Database: CellMarker 2.0
Cell Ontology: CL:0000163
Papers: Developmental profile of chromogranin, hormonal peptides, and 5-hydroxytryptamine in gastrointestinal endocrine cells. Gastroenterology 1989 (PMID 2721879)
Tissue: Duodenum
Condition: normal

Marker genes (1):
- Chromogranin: experiment (PMID 2721879)
